Phenotype: pancreas
Organism: Danio rerio
Source: ZFIN single-gene phenotypes, by affected structure or process
Aspect: zebrafish anatomy
The pancreas is an organ composed of endocrine and exocrine glandular tissue that produce hormones and digestive enzymes.  Unlike in other studied vertebrates the pancreas in zebrafish develops from two buds, one anterior  and one posterior. In adult fish the main pancreas is located on the right side attached to the lateral aspect of the intestine by the pancreatic duct. Typically, one large islet and 3-6 smaller islets occupy the main pancreas. The tail of the pancreas is embedded with single beta cells or clusters of small islets and extends caudally along the right side of the intestine.
Identifier: ZFA:0000140
Parent terms: is a anatomical entity; is a compound organ; part of pancreatic system; part of pleuroperitoneal region
Child terms with annotated genes: exocrine pancreas (103); endocrine pancreas (73); intrapancreatic duct (2)

Genes whose perturbation gives this phenotype (146):
- acvr1l (activin A receptor, type 1 like): (aplastic) AB + MO3-acvr1l ZDB-PUB-070122-35
- adgrg1 (adhesion G protein-coupled receptor G1): (decreased distribution) adgrg1<hn10/hn10> (TU) ZDB-PUB-230514-35
- ahctf1 (AT-hook containing transcription factor 1): (decreased size) ahctf1<ti262c/ti262c>; s854Tg ZDB-PUB-090406-2; (quality) ahctf1<ti262c/ti262c> ZDB-PUB-060503-2
- akap12b (A-kinase anchoring protein 12b): (determination of pancreatic left/right asymmetry decreased process quality) WT + MO2-akap12b ZDB-PUB-190807-13; (spatial pattern) WT + MO2-akap12b ZDB-PUB-190807-13
- aldh3a1 (aldehyde dehydrogenase 3 family, member A1): (decreased size) ml2Tg + MO1-aldh3a1 ZDB-PUB-201002-181; (decreased size) ml2Tg + MO2-aldh3a1 ZDB-PUB-201002-181
- apc (APC regulator of WNT signaling pathway): (aplastic) apc<hu745/hu745> ZDB-PUB-080701-3; (decreased size) apc<hu745/+> ZDB-PUB-080701-3; (decreased size) apc<hu745/hu745> ZDB-PUB-080701-3
- apoc2 (apolipoprotein C2): (morphology) apoc2<sd38/sd38>; jh1Tg ZDB-PUB-150606-8; (growth increased process quality) apoc2<sd38/sd38>; jh1Tg ZDB-PUB-150606-8; (growth growth quality of occurrent) apoc2<sd38/sd38>; jh1Tg ZDB-PUB-150606-8
- arhgef11 (Rho guanine nucleotide exchange factor 11): (mislocalised) WT + MO2-arhgef11 ZDB-PUB-070212-15; (mislocalised) WT + MO1-arhgef11 ZDB-PUB-070212-15
- atp6ap2 (ATPase H+ transporting accessory protein 2): (zymogen granule decreased amount) atp6ap2<p250/p250> (AB/TU) ZDB-PUB-120404-16
- atr (ATR checkpoint kinase): (mislocalised) WT + MO1-atr ZDB-PUB-160226-15
- bmp4 (bone morphogenetic protein 4): (orientation whole organism left-right axis) bmp4<b1172/b1172> ZDB-PUB-111011-2; (duplicated) WT + MO3-bmp4 ZDB-PUB-070409-7; (orientation whole organism left-right axis) bmp4<b1172/+> ZDB-PUB-111011-2; 3 more
- bms1 (BMS1 ribosome biogenesis factor): (decreased size) bms1<sq163/sq163> ZDB-PUB-121010-24
- cdx4 (caudal type homeobox 4): (mislocalised posteriorly) cdx4<hi2188aTg/hi2188aTg> ZDB-PUB-080226-20; (mislocalised posteriorly) cdx4<hi2188aTg/+> ZDB-PUB-080226-20
- cep128 (centrosomal protein 128): (decreased size) AB/TL + MO1-cep128 ZDB-PUB-180308-6
- cftr (CF transmembrane conductance regulator): (degenerate) cftr<pd1049/pd1049>; gz15Tg ZDB-PUB-150117-5; (lacks parts or has fewer parts of type pancreatic acinar cell) cftr<pd1049/pd1049>; gz15Tg ZDB-PUB-150117-5; (neutrophil mislocalised) cftr<pd1049/pd1049>; nz50Tg ZDB-PUB-150117-5; 3 more
- chchd4a (coiled-coil-helix-coiled-coil-helix domain containing 4a): (decreased size) chchd4a<bns292/bns292> (AB) ZDB-PUB-181127-22
- chee: (quality) chee<la676> (AB) ZDB-PUB-060503-2
- cntrob (centrobin, centriole duplication and spindle assembly protein): (mislocalised) WT + MO1-cntrob ZDB-PUB-180223-1
- cox5aa (cytochrome c oxidase subunit 5Aa): (mislocalised) WT + MO1-cox5aa ZDB-PUB-190517-2
- cxcl12b (C-X-C motif chemokine ligand 12b): (duplicated) s854Tg + MO1-cxcl12b ZDB-PUB-080826-45
- cxcr4a (C-X-C motif chemokine receptor 4a): (pancreatic B cell dispersed) WT + MO5-cxcr4a ZDB-PUB-080630-12; (morphology) WT + MO5-cxcr4a ZDB-PUB-080630-12; (decreased size) WT + MO5-cxcr4a ZDB-PUB-080630-12; 4 more
- cygb2 (cytoglobin 2): (determination of pancreatic left/right asymmetry decreased process quality) cygb2<pt801a/pt801a> (AB) ZDB-PUB-231215-10
- cyp26a1 (cytochrome P450 family 26 subfamily A member 1): (mislocalised anteriorly) cyp26a1<rw716/rw716> ZDB-PUB-090511-7; (increased length) cyp26a1<rw716/rw716> ZDB-PUB-090511-7
- dact2 (dishevelled binding antagonist of beta catenin 2): (fibrotic) dact2<yu31/yu31> (AB) ZDB-PUB-200128-11; (absent) dact2<yu31/yu31> (AB) ZDB-PUB-200128-11
- dal: (quality) dal<la1000> (AB) ZDB-PUB-060503-2
- dhps (deoxyhypusine synthase): (decreased amount) WT + MO1-dhps ZDB-PUB-150825-54; (decreased amount) jh1Tg + MO1-dhps ZDB-PUB-150825-54
- dkc1 (dyskerin pseudouridine synthase 1): (decreased amount) dkc1<elu1/elu1> (TU) ZDB-PUB-200620-13
- dnaaf1 (dynein axonemal assembly factor 1): (spatial pattern) dnaaf1<tm317b/tm317b> ZDB-PUB-240804-1
- dnaaf4 (dynein axonemal assembly factor 4): (mislocalised laterally) WT + MO3-dnaaf4 + MO4-dnaaf4 ZDB-PUB-130805-19
- dnmt1 (DNA methyltransferase 1): (position) dnmt1<s872/s872>; gz15Tg; m1018Tg + MO4-dnmt1 ZDB-PUB-170909-7; (decreased distribution) dnmt1<rj794/rj794> (TU) ZDB-PUB-150418-1
- dub (duboraya): (inverted) twu34Tg + MO1-dub ZDB-PUB-061020-8
- eif2b3 (eukaryotic translation initiation factor 2B subunit gamma): (increased amount) eif2b3<ck156a/ck156a> ZDB-PUB-210202-2
- ephb4b (eph receptor B4b): (determination of pancreatic left/right asymmetry decreased occurrence) TU + MO2-ephb4b ZDB-PUB-160612-7
- ercc2 (ERCC excision repair 2, TFIIH core complex helicase subunit): (morphology) ercc2<whu312/whu312> ZDB-PUB-220907-37; (decreased size) ercc2<whu312/whu312> ZDB-PUB-220907-37; (decreased distribution) ercc2<whu312/whu312> ZDB-PUB-220907-37; 5 more
- ezh2 (enhancer of zeste 2 polycomb repressive complex 2 subunit): (cell apoptotic) ezh2<ul2/ul2> ZDB-PUB-170910-3
- fbxo5 (F-box protein 5): (decreased size) fbxo5<x1/x1> ZDB-PUB-130514-1
- fgf10b (fibroblast growth factor 10b): (left side of gut) gz15Tg + MO4-fgf10b ZDB-PUB-141019-4
- fgf4 (fibroblast growth factor 4): (mislocalised) WT + MO3-fgf4 ZDB-PUB-090616-6; (mislocalised) WT + MO2-fgf4 ZDB-PUB-090616-6
- fhl1b (four and a half LIM domains 1b): (endocrine cell increased amount) ulg515Tg + MO1-fhl1b + MO2-fhl1b ZDB-PUB-160205-2
- foxa2 (forkhead box A2): (decreased size) WT + MO1-foxa2 ZDB-PUB-080414-12
- gmnn (geminin DNA replication inhibitor): (mislocalised radially) gz15Tg + MO2-gmnn ZDB-PUB-110519-30; (mislocalised radially) AB + MO2-gmnn ZDB-PUB-110519-30
- gtpbp3 (GTP binding protein 3, mitochondrial): (morphology) AB + MO2-gtpbp3 ZDB-PUB-160519-26
- hand2 (heart and neural crest derivatives expressed 2): (duplicated) hand2<c99/c99> ZDB-PUB-100719-51; (duplicated) hand2<s40/s40> ZDB-PUB-100719-51
- hdac1 (histone deacetylase 1): (morphology) hdac1<s436/s436>; gz4Tg ZDB-PUB-080825-31; (morphology) hdac1<s436/s436>; s854Tg ZDB-PUB-080825-31; (decreased size) hdac1<s436/s436>; s854Tg ZDB-PUB-080825-31
- her5 (hairy-related 5): (decreased size) WT + MO1-her5 ZDB-PUB-080414-12; (morphology) WT + MO1-her5 ZDB-PUB-080414-12
- hexb (hexosaminidase subunit beta): (hexosaminidase activity decreased process quality) hexb<re04/re04> ZDB-PUB-190530-9; (oligosaccharide increased amount) hexb<re04/re04> ZDB-PUB-190530-9
- hhex (hematopoietically expressed homeobox): (absent) hhex<s721/s721>; nim5Tg ZDB-PUB-191108-32
- hnf1ba (HNF1 homeobox Ba): (aplastic) hnf1ba<hi2169Tg/hi2169Tg> ZDB-PUB-080722-19; (agenesis) hnf1ba<s430/s430>; jh1Tg ZDB-PUB-130708-26; (hypoplastic) hnf1ba<s430/+>; hnf1ba<hi2169Tg/+>; jh1Tg ZDB-PUB-130708-26; 9 more
- hsd17b4 (hydroxysteroid 17-beta dehydrogenase 4): (absent) gz15Tg + MO1-hsd17b4 ZDB-PUB-160812-13
- ihha (Indian hedgehog signaling molecule a): (morphology) WT + MO1-ihha ZDB-PUB-111027-35
- ikzf5 (IKAROS family zinc finger 5): (mislocalised) WT + MO1-ikzf5 ZDB-PUB-130405-6
- ildr2b (immunoglobulin like domain containing receptor 2b): (decreased size) s854Tg/s854Tg + MO1-ildr2 ZDB-PUB-080801-21
- invs (inversin): (mislocalised) WT + MO2-invs ZDB-PUB-100518-7
- klf8 (KLF transcription factor 8): (mislocalised) AB + MO2-klf8 ZDB-PUB-170720-15; (bilateral) AB + MO2-klf8 ZDB-PUB-170720-15; (aplastic) AB + MO2-klf8 ZDB-PUB-170720-15; 3 more
- lama1 (laminin subunit alpha 1): (morphology) jh1Tg + MO2-lama1 ZDB-PUB-210207-6; (cell migration disrupted) jh1Tg + MO2-lama1 ZDB-PUB-210207-6
- lamb1a (laminin subunit beta 1a): (endocrine cell mislocalised) lamb1a<s804/s804>; s854Tg ZDB-PUB-130709-51; (bilateral symmetry) lamb1a<s804/s804>; s854Tg ZDB-PUB-130709-51; (bilateral symmetry) s854Tg + MO2-lamb1a ZDB-PUB-130709-51
- lepa (leptin a): (has extra parts of type pancreatic B cell) vu513Tg + CRISPR2-lepa ZDB-PUB-160224-3
- lepr (leptin receptor): (has extra parts of type pancreatic B cell) lepr<sa1508/sa1508>; vu513Tg ZDB-PUB-160224-3; (has extra parts of type pancreatic B cell) vu513Tg + CRISPR2-lepr ZDB-PUB-160224-3
- lnx2a (ligand of numb-protein X 2a): (decreased distribution) s939Tg; s940Tg + MO1-lnx2a ZDB-PUB-150924-11; (increased distribution) s939Tg; s940Tg + MO1-lnx2a ZDB-PUB-150924-11
- lsr (lipolysis stimulated lipoprotein receptor): (decreased size) s854Tg/s854Tg + MO1-lsr ZDB-PUB-080801-21
- mapk10 (mitogen-activated protein kinase 10): (determination of pancreatic left/right asymmetry decreased process quality) mapk10<n5/n5> ZDB-PUB-220331-13
- med12 (mediator complex subunit 12): (morphology) med12<s435/s435> ZDB-PUB-080414-12; (decreased size) med12<s432/s432>; s854Tg ZDB-PUB-080414-12; (decreased size) med12<s435/s435>; s854Tg ZDB-PUB-080414-12; 1 more
- met (MET proto-oncogene, receptor tyrosine kinase): (spheroid) ia3Tg + MO1-met ZDB-PUB-130729-3; (spheroid) gz15Tg; jh1Tg; m1018Tg + MO1-met ZDB-PUB-130729-3; (spheroid) jh1Tg; m1018Tg + MO1-met ZDB-PUB-130729-3; 2 more
- mgaa (MAX dimerization protein MGA a): (aplastic) s854Tg + MO1-mgaa ZDB-PUB-100105-40
- mid1ip1b (MID1 interacting protein 1b): (decreased amount) WT + MO1-mid1ip1b ZDB-PUB-180904-2
- mnm: (quality) mnm<la572> (AB) ZDB-PUB-060503-2
- mtor (mechanistic target of rapamycin kinase): (decreased size) jh1Tg + MO1-mtor ZDB-PUB-171219-3; (decreased amount) jh1Tg + MO1-mtor ZDB-PUB-171219-3
- mtrr (5-methyltetrahydrofolate-homocysteine methyltransferase reductase): (mislocalised) WT + MO1-mtrr ZDB-PUB-190517-2
- myo1d (myosin 1D): (left/right pattern formation decreased process quality) myo1d<nce16c/nce16c> ZDB-PUB-240804-1; (spatial pattern) myo1d<nce16b/nce16b> ZDB-PUB-240804-1
- nog2 (noggin 2): (decreased amount) nog2<iis1/+>; nog2<iis3/iis3> ZDB-PUB-200710-12; (decreased amount) nog2<iis3/iis3> ZDB-PUB-200710-12; (decreased amount) nog2<iis1/+> ZDB-PUB-200710-12; 1 more
- nol9 (nucleolar protein 9): (decreased size) nol9<sa1022/sa1022> ZDB-PUB-151202-3
- noto (notochord homeobox): (endocrine cell decreased amount) noto<n1/n1>; zf5Tg ZDB-PUB-080421-3
- nphp3 (nephronophthisis 3): (mislocalised) WT + MO1-nphp3 ZDB-PUB-100518-7
- nr3c1 (nuclear receptor subfamily 3, group C, member 1 (glucocorticoid receptor)): (decreased size) nr3c1<ia30/ia30> ZDB-PUB-170701-5
- nr5a2 (nuclear receptor subfamily 5, group A, member 2): (decreased size) nr5a2<ihb193/ihb193> ZDB-PUB-170624-12; (decreased size) nr5a2<ihb195/ihb195> ZDB-PUB-170624-12; (decreased size) WT + MO1-nr5a2 ZDB-PUB-170624-12; 2 more
- nudcd2 (NudC domain containing 2): (spatial pattern) TU + MO1-nudcd2 ZDB-PUB-210905-2
- osbpl1a (oxysterol binding protein-like 1A): (mislocalised) WT + MO1-osbpl1a ZDB-PUB-190517-2
- pctp (phosphatidylcholine transfer protein): (decreased size) WT + MO1-pctp ZDB-PUB-170624-12
- pdx1 (pancreatic and duodenal homeobox 1): (decreased size) ml2Tg + MO1-pdx1 ZDB-PUB-201002-181; (reactive oxygen species increased amount) pdx1<sa280/sa280>; ml203Tg; ml204Tg ZDB-PUB-241124-12
- pes1 (pescadillo ribosomal biogenesis factor 1): (aplastic) pes<hi2Tg/hi2Tg> ZDB-PUB-970207-3
- phka2 (phosphorylase kinase, alpha 2 (liver)): (mislocalised) WT + MO1-phka2 ZDB-PUB-190517-2
- pie: (quality) pie<m497> (AB) ZDB-PUB-060503-2
- pps: (quality) pps<la1017> (AB) ZDB-PUB-060503-2
- psmb1 (proteasome 20S subunit beta 1): (decreased amount) psmb1<hi2939Tg/hi2939Tg> ZDB-PUB-221209-7
- psmc6 (proteasome 26S subunit, ATPase 6): (decreased amount) psmc6<hi3593Tg/hi3593Tg> ZDB-PUB-221209-7
- pwp2h (PWP2 small subunit processome component): (decreased size) pwp2h<s450/s450>; pwp2h<s927/s927> ZDB-PUB-130308-3; (decreased size) pwp2h<s450/s450>; s854Tg ZDB-PUB-130308-3; (decreased size) pwp2h<s927/s927> ZDB-PUB-130308-3
- rae1 (ribonucleic acid export 1): (absent) rae1<sa2291/sa2291> (TL) ZDB-PUB-120207-1
- raptor: (decreased size) jh1Tg + MO1-raptor ZDB-PUB-171219-3; (decreased amount) jh1Tg + MO1-raptor ZDB-PUB-171219-3
- rbm19 (RNA binding motif protein 19): (quality) rbm19<fw07g/fw07g> ZDB-PUB-060503-2
- rnpc3 (RNA-binding region (RNP1, RRM) containing 3): (decreased size) rnpc3<s846/s846>; gz15Tg ZDB-PUB-140429-11
- rock2b (rho-associated, coiled-coil containing protein kinase 2b): (inverted) AB + MO2-rock2b ZDB-PUB-101201-10; (symmetry) AB + MO2-rock2b ZDB-PUB-101201-10; (symmetry) AB + MO1-rock2b ZDB-PUB-101201-10; 1 more
- rpl23a (ribosomal protein L23a): (decreased volume) rpl23a<hi2582Tg/hi2582Tg>; jh1Tg; jh2Tg ZDB-PUB-130702-2; (decreased volume) rpl23a<hi2582Tg/+>; jh1Tg; jh2Tg ZDB-PUB-130702-2
- rpl6 (ribosomal protein L6): (decreased volume) rpl6<hi3655bTg/hi3655bTg>; jh1Tg; jh2Tg ZDB-PUB-130702-2; (hypoplastic) rpl6<hi3655bTg/hi3655bTg>; jh1Tg; jh2Tg ZDB-PUB-130702-2; (hypoplastic) rpl6<hi3655bTg/+>; jh1Tg; jh2Tg ZDB-PUB-130702-2; 1 more
- sar1b (secretion associated, Ras related GTPase 1B): (decreased size) AB + MO1-sar1b ZDB-PUB-150107-8; (decreased size) gz15Tg + MO1-sar1b ZDB-PUB-150107-8; (organ growth decreased process quality) gz15Tg + MO1-sar1b ZDB-PUB-150107-8
- sbds (SBDS ribosome maturation factor): (zymogen granule decreased amount) sbds<nu132/nu132> ZDB-PUB-200810-8; (zymogen granule decreased size) sbds<nu132/nu132> ZDB-PUB-200810-8; (decreased amount) sbds<nu132/nu132> ZDB-PUB-200810-8; 3 more
- sdr: (quality) sdr<la590> (AB) ZDB-PUB-060503-2
- sec13 (SEC13 homolog, nuclear pore and COPII coat complex component): (poly(A)+ mRNA export from nucleus decreased process quality) sec13<sq198/sq198> ZDB-PUB-140513-356; (decreased size) sec13<sq198/sq198> ZDB-PUB-140513-356
- sec31b (SEC31 homolog B, COPII coat complex component): (decreased size) WT + MO1-sec31b ZDB-PUB-140513-356
- selenoh (selenoprotein H): (decreased amount) selenoh<hi2737Tg/hi2737Tg> ZDB-PUB-160903-3; (decreased amount) AB + MO1-selenoh ZDB-PUB-160903-3; (absent) selenoh<hi2737Tg/hi2737Tg>; gz15Tg ZDB-PUB-160903-3; 2 more
- septin15 (septin 15): (pancreatic A cell differentiation decreased occurrence) ia1Tg + MO1-septin15 ZDB-PUB-160427-3
- setdb2 (SET domain bifurcated histone lysine methyltransferase 2): (mislocalised radially) WT + MO2-setdb2 ZDB-PUB-110128-11; (centered) WT + MO2-setdb2 ZDB-PUB-110128-11; (mislocalised radially) WT + MO1-setdb2 ZDB-PUB-110128-11; 1 more
- sfrp5 (secreted frizzled-related protein 5): (decreased size) WT + MO1-sfrp5 ZDB-PUB-130605-16
- sirt1 (sirtuin 1): (inflammatory response increased occurrence) sirt1<yu28/yu28> (AB) ZDB-PUB-190808-4; (inflamed) sirt1<yu28/yu28> (AB) ZDB-PUB-190808-4
- slc25a25b (solute carrier family 25 member 25b): (mislocalised) WT + MO1-slc25a25b ZDB-PUB-180807-6
- sle: (quality) sle<la1031> (AB) ZDB-PUB-060503-2; (quality) sle<la1093> (AB) ZDB-PUB-060503-2
- smo (smoothened, frizzled class receptor): (morphology) smo<b641/+> ZDB-PUB-111027-35; (spatial pattern) smo<b641/b641>; gz2Tg ZDB-PUB-210605-13; (morphology) smo<hi1640Tg/hi1640Tg>; zf5Tg ZDB-PUB-080421-3; 3 more
- snapc4 (small nuclear RNA activating complex, polypeptide 4): (decreased size) jh1Tg + MO4-snapc4 ZDB-PUB-120416-6; (decreased size) snapc4<m1045/m1045> (AB) ZDB-PUB-120416-6; (decreased size) snapc4<m1045/m1045>; jh1Tg ZDB-PUB-120416-6; 3 more
- sox17 (SRY-box transcription factor 17): (morphology) WT + MO2-sox17 ZDB-PUB-101011-54
- sox9b (SRY-box transcription factor 9b): (acinar cell decreased amount) sox9b<fh313/fh313> ZDB-PUB-120702-40; (green) sox9b<fh313/fh313> ZDB-PUB-120702-40
- spaw (southpaw): (symmetry) WT + MO2-spaw ZDB-PUB-051012-8
- ssrp1a (structure specific recognition protein 1a): (hypoplastic) ssrp1a<s819/s819>; s854Tg ZDB-PUB-130408-7
- stk36 (serine/threonine kinase 36 (fused homolog, Drosophila)): (position) AB + MO1-stk36 + MO4-tp53 ZDB-PUB-090324-16; (inverted) AB + MO1-stk36 + MO4-tp53 ZDB-PUB-090324-16
- tafazzin (tafazzin, phospholipid-lysophospholipid transacylase): (mislocalised) WT + MO4-tafazzin ZDB-PUB-190517-2
- tbx16 (T-box transcription factor 16): (position) AB + MO3-tbx16 ZDB-PUB-170629-1; (spatial pattern) AB + MO3-tbx16 ZDB-PUB-170629-1; (decreased amount) AB + MO3-tbx16 ZDB-PUB-170629-1
- tbxta (T-box transcription factor Ta): (spatial pattern) AB + MO2-tbxta ZDB-PUB-170629-1; (position) AB + MO2-tbxta ZDB-PUB-170629-1
- tcf7l2 (transcription factor 7 like 2): (decreased amount) tcf7l2<zf55/zf55> ZDB-PUB-170831-5; (decreased amount) tcf7l2<zf55/zf55>; m1018Tg ZDB-PUB-170831-5
- trap1 (TNF receptor-associated protein 1): (decreased amount) trap1<zf3519/zf3519> (TU) ZDB-PUB-210504-5
- unm_t30389: (orientation pancreas) unm_t30389<t30389> (TU) ZDB-PUB-060606-1
- unm_t30392: (disoriented) unm_t30392<t30392> (TU) ZDB-PUB-060606-1
- unm_t30487: (structure) unm_t30487<t30487> (TU) ZDB-PUB-060606-1
- unm_t30566: (increased size) unm_t30566<t30566> (TU) ZDB-PUB-060606-1
- unm_t30581: (structure) unm_t30581<t30581> (TU) ZDB-PUB-060606-1
- unm_t30582: (structure) unm_t30582<t30582> (TU) ZDB-PUB-060606-1
- unm_t30583: (spatial pattern) unm_t30583<t30583> (TU) ZDB-PUB-060606-1
- unm_t30640: (spatial pattern) unm_t30640<t30640> (TU) ZDB-PUB-060606-1
- unm_t30648: (spatial pattern) unm_t30648<t30648> (TU) ZDB-PUB-060606-1
- unm_t30844: (spatial pattern) unm_t30844<t30844> (TU) ZDB-PUB-060606-1
- unm_t30902: (spatial pattern) unm_t30902<t30902> (TU) ZDB-PUB-060606-1
- unm_t31016: (spatial pattern) unm_t31016<t31016> (TU) ZDB-PUB-060606-1
- unm_t31053: (spatial pattern) unm_t31053<t31053> (TU) ZDB-PUB-060606-1
- unm_t31089: (spatial pattern) unm_t31089<t31089> (TU) ZDB-PUB-060606-1
- unm_t31091: (spatial pattern) unm_t31091<t31091> (TU) ZDB-PUB-060606-1
- unm_t31115: (spatial pattern) unm_t31115<t31115> (TU) ZDB-PUB-060606-1
- unm_t31187: (spatial pattern) unm_t31187<t31187> (TU) ZDB-PUB-060606-1
- unm_t31188: (spatial pattern) unm_t31188<t31188> (TU) ZDB-PUB-060606-1
- unm_t31376: (spatial pattern) unm_t31376<t31376> (TU) ZDB-PUB-060606-1
- unm_t31416: (spatial pattern) unm_t31416<t31416> (TU) ZDB-PUB-060606-1
- unm_t31417: (spatial pattern) unm_t31417<t31417> (TU) ZDB-PUB-060606-1
- unm_t31425: (spatial pattern) unm_t31425<t31425> (TU) ZDB-PUB-060606-1
- unm_t31426: (spatial pattern) unm_t31426<t31426> (TU) ZDB-PUB-060606-1
- unm_t31427: (spatial pattern) unm_t31427<t31427> (TU) ZDB-PUB-060606-1
- unm_t31475: (spatial pattern) unm_t31475<t31475> (TU) ZDB-PUB-060606-1
- urb1 (URB1 ribosome biogenesis homolog): (decreased amount) jh1Tg + MO2-urb1 ZDB-PUB-171219-3; (decreased size) jh1Tg + MO2-urb1 ZDB-PUB-171219-3
- wdr18 (WD repeat domain 18): (mislocalised) AB + MO1-wdr18 ZDB-PUB-110901-31; (mislocalised) AB + MO2-wdr18 ZDB-PUB-110901-31
- wif1 (wnt inhibitory factor 1): (morphology) WT + MO2-wif1 ZDB-PUB-111027-35
- zic3 (zic family member 3 heterotaxy 1 (odd-paired homolog, Drosophila)): (mislocalised laterally) AB + MO1-zic3 ZDB-PUB-120202-3

Further genes annotated to more specific terms (120):
eed, polr3b, ppdpfa, gcgrb, smc2, ciao3, swd, cdc16, zgc:153115, sst2, ptf1a, gdpd5a, pbx4, orc1, yap1, ruvbl2, bbs1, klhl42, ahcy, notch2, sec31a, sart3, gcgra, ptger2a, dre-mir-731,
nom1, kcnip3b, aldh1a2, unm_m750, kcnj11, cdipt, unm_m1189, klf6a, dachb, xbp1, rpl3, nor, tdgf1, lpar3, dre-mir-462, cse1l, ptgs1, mphosph10, alms1, meis3, nup133, unm_m1195, ptgs2a, ascl1b, dre-mir-375-1,
slc30a8, bhmt, pepd, camk1da, ptger4a, cdx1b, ankrd55, abcc8, zranb3, unm_m1192, adamts9, ddx46, epas1b, dre-mir-375-2, ins, unm_m1191, unm_m1194, tbl3, unm_m1188, si:ch211-185a18.2, jag2b, pcxb, trpm7, npc2.1, zfand3,
rcl1, pax4, ide, bbs4, cdc26, srm, djm, orc6, mpc1, pdha1a, ltv1, grna, rnf2, nr5a1a, pparg, bhlha15, gckr, rfx6, gfer, ppp1r12a, pax6b, mms, unm_m1193, shha, gdpd5b,
gdf11, glis3, nkx2.2a, fgf10a, foxn3, unm_m1190, unm_t30650, mcm2, utp25, unm_t30649, isl1a, orc4, mnx1, utp3, tm4sf4, cdk5, cobll1a, vps51, suv39h1a, prickle1a
